GO term: amino-acid betaine metabolic process
Species: Canis lupus familiaris
Database: Gene Ontology annotations
Description: The chemical reactions and pathways involving any betaine, the N-trimethyl derivative of an amino acid.
Identifier: GO:0006577
Synonyms: betaine metabolic process; betaine metabolism
Parent terms: is a modified amino acid metabolic process
Child terms with annotated genes: amino-acid betaine biosynthetic process (5); carnitine metabolic process (11)
Aspect: biological process
Evidence codes: IEA electronic annotation

Genes annotated directly (1):
- BHMT (betaine--homocysteine S-methyltransferase): involved in, IEA

Further genes annotated to more specific terms (11):
ACADL ACADM ALDH9A1 BBOX1 CPT1A CPT1B CPT1C CRAT CROT SLC25A45 TMLHE
